Organism: Macaca mulatta
Source: Gene Ontology annotations
Aspect: biological process
Evidence codes: IEA electronic annotation

Genes annotated directly: involved in, IEA (5):
SLC31A1, CLEC14A, VEGFA, KDR, DAB2IP

GO term: vascular endothelial growth factor receptor-2 signaling pathway
The series of molecular signals initiated by a ligand binding to a vascular endothelial growth factor receptor-2 (VEGFR-2) on the surface of a target cell, and ending with the regulation of a downstream cellular process, e.g. transcription.
Identifier: GO:0036324
Synonyms: FLK-1 signaling pathway; KDR signaling pathway; VEGFR-2 signaling pathway; VEGFR2 signaling pathway
Parent terms: is a vascular endothelial growth factor receptor signaling pathway
